Organism: Homo sapiens
Source: Enrichr library Azimuth Cell Types 2021
Set type: marker genes of a cell type
Resource: https://azimuth.hubmapconsortium.org/

Genes (10):
UGT8 OPALIN FOLH1 LPAR1 ABCA8 MOG MAP6D1 ST18 SELENOP SLCO1A2

Gene set: OPALIN+ MAP6D1+ Layer 2-6 Oligodendrocyte CL0000128
